protein-macromolecule adaptor activity
Dictyostelium discoideum, Gene Ontology annotations

An adaptor activity that brings together two or more macromolecules in contact, permitting those molecules to function in a coordinated way. The adaptor can bring together two proteins, or a protein and another macromolecule such as a lipid or a nucleic acid.

Identifier: GO:0030674
Synonyms: protein binding, bridging
Parent terms: is a molecular adaptor activity
Child terms with annotated genes: guanyl-nucleotide exchange factor adaptor activity (1); soluble NSF attachment protein activity (2); SNAP receptor activity (28); cytoskeletal adaptor activity (4); signaling adaptor activity (7); protein-membrane adaptor activity (15); ubiquitin-like protein reader activity (3); cargo adaptor activity (14); chromatin-protein adaptor activity (14); kinetochore adaptor activity (2); protein-RNA adaptor activity (4); molecular condensate scaffold activity (2); enzyme-substrate adaptor activity (18)
Aspect: molecular function
Evidence codes: IBA biological aspect of ancestor; IDA direct assay; IEA electronic annotation; ISS sequence or structural similarity

Genes annotated directly (6):
- hatB (actin binding protein): enables, IEA
- rad50 (DNA recombination/repair protein): enables, ISS
- abpA (actin binding protein A): enables, IDA PMID:6746725
- hatA (actin binding protein): enables, IEA
- ints4 (HEAT repeat-containing protein): enables, ISS; IBA
- hatC (actin binding protein): enables, IEA

Genes annotated directly: enables, IBA (53):
- vps18 (7-fold repeat in clathrin and VPS proteins repeat-containing protein)
- pfdn2 (prefoldin beta-like domain containing protein)
- commd1 (COMM domain-containing protein 1)
- ints6 (initiation factor eIF-4 gamma middle domain-containing protein)
- DDB_G0277375 (C2H2-type zinc finger-containing protein)
- DDB_G0279265 (UPF0559 protein)
- pex14 (peroxin 14)
- DDB_G0291131 (hypothetical protein)
- DDB_G0279173 (hypothetical protein)
- DDB_G0288989 (hypothetical protein)
- DDB_G0276225 (hypothetical protein)
- enlA (actin binding protein)
- DDB_G0275731 (Ras GTPase activation domain-containing protein)
- DDB_G0267642 (hypothetical protein)
- frpA (actin binding protein)
- DDB_G0281021 (erg28 family protein)
- DDB_G0268244 (hypothetical protein)
- raptor (HEAT repeat-containing protein)
- pex5 (peroxin 5)
- atg6B (autophagy protein Apg6 family protein)
- DDB_G0292780 (hypothetical protein)
- atg6A (autophagy protein 6)
- DDB_G0284201 (hypothetical protein)
- DDB_G0276779 (WD40 repeat-containing protein)
- DDB_G0289545 (hypothetical protein)
- DDB_G0282233 (hypothetical protein)
- pfdn3 (prefoldin alpha-like domain containing protein)
- hbx5-2 (homeodomain containing protein)
- aph1 (gamma-secretase subunit Aph-1)
- fam40 (FAM40 family protein)
- prpf31 (pre-mRNA processing factor 31)
- pex3 (peroxin 3)
- DDB_G0268126 (hypothetical protein)
- vps11 (7-fold repeat in clathrin and VPS proteins repeat-containing protein)
- DDB_G0289065 (hypothetical protein)
- DDB_G0287727 (hypothetical protein)
- DDB_G0291984 (SH3 domain-containing protein)
- atg18 (WD repeat domain phosphoinositide-interacting family protein)
- DDB_G0290393 (hypothetical protein)
- DDB_G0274405 (hypothetical protein)
- wdr45l (WD repeat domain phosphoinositide-interacting protein 3)
- orcD (origin recognition complex subunit 4)
- arcE (actin related protein 2/3 complex, 16 kDa subunit)
- DDB_G0287069 (hypothetical protein)
- mnat1 (CDK-activating kinase assembly factor MAT1)
- fimA (actin binding protein)
- DDB_G0286365 (hypothetical protein)
- fimD (actin binding protein)
- DDB_G0269406 (hypothetical protein)
- strn (WD40 repeat-containing protein)
- DDB_G0287325 (hypothetical protein)
- DDB_G0288355 (RmlC-like cupin family protein)
- hbx5-1 (homeodomain containing protein)

Further genes annotated to more specific terms (110):
- dynB (dynactin 50 kDa subunit)
- DDB_G0283749 (hypothetical protein)
- DDB_G0284153 (hypothetical protein)
- abiA (component of SCAR regulatory complex)
- apm4 (clathrin-adaptor medium chain AP-4)
- DDB_G0280895 (START domain-containing protein)
- DDB_G0290985 (hypothetical protein)
- hipA (ENTH domain-containing protein)
- tipD (autophagy protein 16)
- DDB_G0282409 (BRD group protein)
- DDB_G0270150 (centrosomal protein 103 kDa)
- DDB_G0283831 (hypothetical protein)
- vti1A (v-SNARE family protein)
- DDB_G0292302 (hypothetical protein)
- adrm1-1 (adhesion regulating molecule family protein)
- DDB_G0288241 (hypothetical protein)
- cog3 (Sec34-like family protein)
- wimA (hypothetical protein)
- vamp7B (longin domain-containing protein)
- syn1B (t-SNARE family protein)
- sun1 (SUN domain-containing protein 1)
- DDB_G0278773 (major sperm protein domain-containing protein)
- DDB_G0288137 (mitochondrial glycoprotein family member)
- vamp7A (longin domain-containing protein)
- DDB_G0278327 (hypothetical protein)
- DDB_G0278671 (hypothetical protein)
- DDB_G0279731 (hypothetical protein)
- DDB_G0275737 (hypothetical protein)
- ap2a1-2 (adaptor-related protein complex 2, alpha subunit)
- DDB_G0292056 (hypothetical protein)
- DDB_G0267590 (GRAM domain-containing protein)
- vps8 (RING zinc finger-containing protein)
- DDB_G0290425 (hypothetical protein)
- apm1 (clathrin-adaptor medium chain AP-1)
- DDB_G0270170 (BRD family protein kinase)
- DDB_G0293800 (BRD family protein kinase)
- rad17 (hypothetical protein)
- ercc8 (DNA excision repair protein 8)
- syn7A (syntaxin 7)
- anapc7 (anaphase promoting complex subunit 7)
- vps41 (7-fold repeat in clathrin and VPS proteins repeat-containing protein)
- DDB_G0277075 (hypothetical protein)
- racE (Rho GTPase)
- DDB_G0276567 (hypothetical protein)
- apm2 (clathrin-adaptor medium chain AP-2)
- DDB_G0304683 (hypothetical protein)
- DDB_G0268536 (hypothetical protein)
- DDB_G0287745 (DUF733 family protein)
- sybA (synaptobrevin domain-containing protein)
- syn5 (t-SNARE family protein)
- DDB_G0268158 (PHD zinc finger-containing protein)
- DDB_G0293712 (longin domain-containing protein)
- DDB_G0281429 (hypothetical protein)
- apm3 (clathrin-adaptor medium chain AP-3)
- snpC (soluble NSF attachment protein gamma isoform)
- anapc6 (TPR repeat-containing protein)
- ap1s2 (sigma adaptin)
- vps35 (vacuolar sorting protein 35)
- ap4e1 (adaptin N-terminal domain-containing protein)
- DDB_G0289547 (RNA recognition motif-containing protein RRM)
- mad1 (mitotic spindle assembly checkpoint protein 1)
- DDB_G0291003 (hypothetical protein)
- ykt6 (longin domain-containing protein)
- ugt1 (hypothetical protein)
- anapc3 (anaphase promoting complex subunit 3)
- DDB_G0283859 (BRD group protein)
- DDB_G0289941 (hypothetical protein)
- anapc8 (anaphase promoting complex subunit 8)
- adrm1-2 (adhesion regulating molecule family protein)
- DDB_G0272054 (DUF1325 family protein)
- cut5 (BRCT domain-containing protein)
- gpbA (G protein b)
- DDB_G0272911 (hypothetical protein)
- vps29 (metallophosphoesterase domain-containing protein)
- DDB_G0277419 (hypothetical protein)
- DDB_G0291013 (hypothetical protein)
- DDB_G0275765 (hypothetical protein)
- DDB_G0283011 (hypothetical protein)
- DDB_G0285401 (hypothetical protein)
- DDB_G0279155 (hypothetical protein)
- DDB_G0270640 (hypothetical protein)
- DDB_G0282057 (hypothetical protein)
- ap1g1 (AP-1 complex gamma 1 subunit)
- DDB_G0291908 (hypothetical protein)
- syn16A (t-SNARE family protein)
- ponA (actin binding protein)
- ap2s1 (adaptor-related protein complex 2, sigma 1 subunit)
- wdr5 (WD40 repeat-containing protein)
- sec20 (sec20 family protein)
- DDB_G0276529 (hypothetical protein)
- DDB_G0286811 (hypothetical protein)
- arpA (actin related protein 1)
- syn7B (hypothetical protein)
- snpA (soluble NSF attachment protein alpha isoform)
- DDB_G0269942 (hypothetical protein)
- DDB_G0287675 (hypothetical protein)
- syn10 (hypothetical protein)
- ap2a1-1 (adaptor-related protein complex 2, alpha subunit)
- DDB_G0272933 (hypothetical protein)
- syn16B (t-SNARE family protein)
- DDB_G0286539 (hypothetical protein)
- vti1B (hypothetical protein)
- mapbpip (hypothetical protein)
- DDB_G0268452 (v-SNARE family protein)
- gpaB (G-protein subunit alpha 2)
- syn1A (t-SNARE family protein)
- syn8B (hypothetical protein)
- DDB_G0285365 (hypothetical protein)
- ap1s1 (adapter-related protein complex 1 sigma 1B subunit)
- sybB (synaptobrevin domain-containing protein)
